# pyrimidine ribonucleotide metabolic process

Organism: Macaca mulatta
Source: Gene Ontology annotations
Aspect: biological process
Evidence codes: IEA electronic annotation

The chemical reactions and pathways involving a pyrimidine ribonucleotide, a compound consisting of nucleoside (a pyrimidine base linked to a ribose sugar) esterified with a phosphate group at either the 3' or 5'-hydroxyl group of the sugar.

Genes annotated directly (1):
- CDA (cytidine deaminase): involved in, IEA

Further genes annotated to more specific terms (31):
UPP1, DPYS, UPB1, DECR2, NME7, UCKL1, ENTPD4, NME3, CAD, NME9, AK9, CTPS2, UMPS, UCK2, ENTPD7, HP, NME1, CTPS1, NT5M, NME2, ENTPD5, NT5C, NME6, DPYD, UCK1,
NME5, AK3, UPP2, CMPK1, NME4, DHODH

Identifier: GO:0009218
Synonyms: pyrimidine ribonucleotide metabolism
Parent terms: is a pyrimidine nucleotide metabolic process; is a ribonucleotide metabolic process
Child terms with annotated genes: pyrimidine ribonucleotide biosynthetic process (22); pyrimidine ribonucleotide catabolic process (11); CMP metabolic process (9); CTP metabolic process (19); TMP metabolic process (3); UDP metabolic process (8); UMP metabolic process (15); UTP metabolic process (11); CDP metabolic process (2)
